Gene list: Burkitt's lymphoma
Species: Homo sapiens
Database: Enrichr library Rare Diseases GeneRIF ARCHS4 Predictions
Set type: genes associated with a disease
Resource: https://www.ncbi.nlm.nih.gov/gene/about-generif

Genes (200):
ABCA7, ADAM8, ADAR, ADCY7, ADGRE5, ADORA2A, AKNA, ALOX5, AP5B1, APBB1IP, ARAP1, ARHGAP27, ARHGAP30, ARHGAP4, ARHGAP45, ARHGEF1, ARHGEF18, ARHGEF2, ARRB2, ATP2A3, BCL3, BLK, CARD11, CARMIL2, CCDC69,
CCDC88B, CD19, CD22, CD37, CD48, CD53, CD79A, CDC42SE1, CH507-9B2.1, CMTR1, CORO1A, COTL1, CRTC2, CSF2RB, CSK, CYBA, CYTH1, CYTH4, DBNL, DCAF15, DENND1C, DENND4B, DNM2, DOCK2, DOCK8,
DOK3, EFHD2, EHBP1L1, EHD1, ELF4, ELL, EML3, ETS1, FAM53B, FBRS, FCRLA, FGR, FMNL1, FNBP1, GMIP, GNAI2, GPSM3, GRK2, GRK6, HCK, HCLS1, HELZ2, HLA-A, HLA-B, HLA-E,
IKZF1, IL10RA, IL21R, IL4R, IRAG2, IRF1, IRF5, IRF7, ISY1-RAB43, ITGAX, KDM2A, KLF13, LAPTM5, LCP1, LCP2, LGALS9, LILRB1, LILRB2, LILRB3, LITAF, LRCH4, LSP1, LYN, MAN2B1, MAP4K1,
MAPKAPK2, MBD2, MGAT1, MKNK2, MOB3A, MSN, MX2, MYO1G, MYO9B, NADK, NBEAL2, NCF1, NCF1B, NCF1C, NCF2, NCKAP1L, NFKB1, NFKB2, NFKBIE, NLRC5, NOD2, NUP210, OAS2, OGFR, PACS1,
PARP10, PAX5, PIK3AP1, PIK3CD, PIK3R5, PIM3, PLEKHA2, PPP1R18, PPP6R1, PRKCD, PRMT2IP, PSD4, PTK2B, PTPN1, PTPN6, RAB35, RAC2, RAPGEF1, RASAL3, RASSF5, RELB, RELT, RFTN1, RHOG, RIN3,
RNF19B, RPS6KA1, RUNX3, SASH3, SBNO2, SEPTIN9, SH3BP1, SHKBP1, SIPA1, SMAP2, SP140, STAT5A, STAT5B, STAT6, STK4, STK40, STX11, STXBP2, SUN2, SYK, SYVN1, TAP1, TCIRG1, TFEB, TGFB1,
THEMIS2, TICAM1, TLN1, TLR9, TMC6, TNFRSF14, TNFRSF1B, TNIP1, TRAF1, TRAF3, TRAPPC10, TRAPPC14, TRIM25, TYK2, UBALD2, UNC13D, UNC93B1, VASP, WAS, WDFY4, WIPF1, XPO6, XXBAC-BPG246D15.9, ZC3H12A, ZDHHC18
